Organism: Mus musculus (genes given as human orthologs)
Source: Harmonizome dataset MPO Gene-Phenotype Associations
Set type: phenotype
Association: gene-phenotype associations from phenotyping studies of knockout mice
Measurement: association by various assays depending on phenotype

Genes (20):
CD74, CIITA, CSF2, HLA-DMA, HLA-DQA1, HLA-DQB1, IFNG, IL10, IL2, LYN, MARCHF1, NUP98, PRKDC, RAG1, RFX5, STAT1, STAT2, STAT6, TIRAP, TLR4

Gene list: abnormal level of surface class ii molecules
deviation from the normal concentration of major histocompatibility complex class II molecules expressed at the cell surface (Mammalian Phenotype Ontology, MP_0005042)
Link: http://www.informatics.jax.org/searches/Phat.cgi?id=MP:0005042
